# regulation of autophagy

Organism: Danio rerio
Source: FishEnrichr library Phenotype GeneRIF Predicted zscore
Set type: genes predicted for the term from their co-expression with genes already linked to it

Genes (82):
apela id1 ajuba cdk2 aurka selenoh mapk14a porcnl ctnna1 ccnd1 rab11a mitfa bace2 ssrp1a esco2 mych hdac1 rac1a dkc1 metap2b tdgf1 smad5 snu13b pmela smyd5
unga fzd7b ddx27 dvl2 ezh2 dtl tspan36 vrtn fbl ttk pi4k2b ruvbl1 tmprss4a elavl1a cdc25b gna13b leo1 ryk hcfc1a ror2 arf5 sp1 etv4 tbx16 slc43a1a
nanog pou5f3 brd2a ehd1b snai1a sox3 sae1 fdx1 gar1 asb11 uhrf1 vox ddx39ab ncaph mdm2 ncapd2 cdc6 pnn lnx2b cnot8 pard6gb gja4 gpc4 desi2 cdt1
aurkb gdf3 pwp2h itga5 gspt1l rbmx slc24a5
